Organism: Homo sapiens
Source: miEAA, miRPathDB WikiPathways mature

microRNAs (14):
hsa-miR-3928-5p, hsa-miR-200b-3p, hsa-miR-33b-5p, hsa-miR-633, hsa-miR-20a-5p, hsa-miR-106b-5p, hsa-miR-181a-5p, hsa-miR-9-5p, hsa-miR-34a-5p, hsa-miR-555, hsa-miR-451a, hsa-miR-17-5p, hsa-miR-6806-3p, hsa-miR-34a-3p

microRNA set: Nanoparticle triggered autophagic cell death
